Gene set: Chromium Compounds
Species: Homo sapiens
Database: Harmonizome dataset CTD Gene-Chemical Interactions
Link: http://ctdbase.org/detail.go?type=chem&acc=D017608
Set type: chemical
Association: gene-chemical associations by manual literature curation
Measurement: association by literature curation

Genes (11):
AKT1, CASP3, INSR, IRS1, MAP3K5, MAPK1, MAPK3, PARP1, PPARGC1A, RAC1, SRC
